GO term: positive regulation of immune system process
Species: Gallus gallus
Database: Gene Ontology annotations
Description: Any process that activates or increases the frequency, rate, or extent of an immune system process.
Identifier: GO:0002684
Synonyms: up regulation of immune system process; up-regulation of immune system process; upregulation of immune system process
Parent terms: is a regulation of immune system process; is a positive regulation of biological process
Regulates: positively regulates immune system process
Child terms with annotated genes: positive regulation of antigen processing and presentation (2); positive regulation of tolerance induction (1); positive regulation of leukocyte migration (52); positive regulation of leukocyte activation (125); positive regulation of immune effector process (74); positive regulation of neutrophil apoptotic process (2); positive regulation of immune response (360); positive regulation of hemopoiesis (60)
Aspect: biological process
Further genes annotated only to more specific terms: 484
Evidence codes: IEA electronic annotation

Genes annotated directly (3):
- ITCH (itchy E3 ubiquitin protein ligase): involved in, IEA
- AQP3 (aquaporin 3): involved in, IEA
- THBS1 (thrombospondin 1): involved in, IEA
